NR1D2 (nuclear receptor subfamily 1 group D member 2)
Homo sapiens, ChEA3 tissue library, colon

Content: genes co-expressed with the factor in samples of this tissue

Co-expressed genes (300):
TCEA1, CTDSPL2, FBXO21, AZIN1, PRPS2, GTF2H1, C2orf69, ABRAXAS2, CRNKL1, WDR20, RNF139, TAF1B, TSLIG2, NPAT, LEMD3, PDCL, CSTF1, NOAZFP, METTL25, ESCO1, MRPL32, RNF138, ELP3, MED1, TMA16,
LIN54, WDR48, KDSR, DHX29, ZDHHC20, IER3IP1, URI1, GIGYF2, SLC35E4, PDK3, PDCD2L, KIAA1586, HEATR3, PCMT1, AMFR, MED30, FBXL17, TEFM, LIN9, RAD54B, HSPA14, OTUD6B, ZBTB49, EAF1, LRRC47,
ING2, BCL2L2-PABPN1, MED31, SCFD1, RP11-111K18.1, GOPC, PAQR3, ZXDA, DLD, CHMP2B, WDR43, YTHDF2, SLC39A9, NUP54, REST, MAIP1, MINDY2, SHPK, TPM3P1, CRBN, SPSB1, TMEM126A, CNFN, RP11-1021N1.1, CDC123,
FBXW11, PMS2, GLRX3, CGRRF1, ZDHHC4, DNAJB6, PRRT3, DCLRE1B, HACD2, ARHGAP12, TVP23B, IMP3, ACBD3, FIP1L1, THAP7, HSDL1, GAPDHP2, SLC35F2, UXS1, MRS2, PSMG2, GOT2, IGKV1-12, PANX1, C5orf15,
PIP5KL1, TMEM25, MANBA, USP38, ID2, SENP8, DYNLT2B, BTBD1, POGLUT1, BOLA2B, RP5-862P8.3, ATG5, UBA3, SMIM11B, EPDR1, DCUN1D3, MESD, SUCLA2, SHLD3, AIG1, SNAPC5, HOXA9, URB2, NCBP2AS2, MIMS1,
AMMECR1L, DYNLT3, XYLB, TIMM10B, PRKRA, MAN1A2, GSTP1, TMED4, TBL2, B3GNT2, RIC8B, NOG, ANXA2P2, ATP6V1G1, C11orf58, RWDD3, TEX2, SWT1, RPS15AP6, UQCR10, CLVS1, CCDC34, PRIMPOL, CNIH1, TMX2-CTNND1,
RNF121, SNAP23P1, MELK, GAPDHP40, SUZ12, EXD2, PMS2P7, ACOX3, KLHL8, KRT8P46, ARV1, GAPDHP63, RNF181, HGH1, PRMT7, SLC66A3, RP11-16L9.1, AREL1, PPWD1, PIK3R4, MMGT1, SFMBT1, LSM2, DDX43, NLE1,
NBN, IL31RA, DPP3, LYPD6B, NIP7, RP11-599B13.6, RP11-80H18.3, RAB19, PSMD14, TAF9, C15orf61, CD58, PRR34, NDUFB4P1, KRT14, YBX1P1, NUDT8, TTC39C, GARS1, NSMAF, VPS35, ZNF799, DHRS7B, WDFY1, SMNDC1,
HSD17B10, U2AF1, USP28, MRPS18C, PPM1N, ANKRD39, DENR, C8orf88, SINHCAF, MTCO1P15, PMS2P4, MRPS6, PET117, RP11-439L8.2, ZSWIM4, IL9R, ZFR, THAP5, ZNF398, PIP4P2, IGKV1-33, NDUFC1, CRCP, GGH, CRIPT,
PARS2, RP5-878I13.1, SSX2IP, RHOT1, MBLAC2, IL32, SMIM13, EIF3M, TAF4B, OIP5, NUDT21, R3HCC1L, ADAM17, HMGN3, EFNA4, MED10, ZNF451, KLHL27, H4C3, SIK3, CNGA1, CLYBL, SMIM22, AC006509.7, KRT18P31,
PSMB5, KRT84, AGK, COMMD2, RP11-567M21.3, RPL35, DHRS7, ZNF501, DHRSX, BLOC1S2, IFT56, LTC4S, ABI3, UBE2E1, TZMP1, AC096664.1, UBQLN1, ATP5PO, TRIM23, PLA2G12A, GFOD1, RNF169, TMEM64, PTGER2, OCIAD2,
SPTSSA, RBM45, GOLGA2P10, ANXA8, EGFR, CSNK1G3, ZNRF3, ZNF596, LARS1, GABBR2, ALKBH3, EYA3, ZNF81, TMEM131L, TVP23C-CDRT4, SPATC1L, ERICH1, C11orf52, NAA30, RPP25, MELTF, NCK1, COQ3, FDX1, TMEM11
